Gene set: THALAMUS
Species: Homo sapiens
Database: Enrichr library TISSUES Curated 2025
Set type: genes or proteins expressed in a tissue or cell type
Resource: https://tissues.jensenlab.org/Search

Genes (336):
ABCB1, ABCC4, ACER3, ACOX1, ACSS1, ACTR1A, ADI1, AHCYL1, ALOXE3, AMPD2, AMT, ANKRD50, ANKS3, ARK2C, ARL3, ATP11C, ATP13A2, ATP1A3, ATP1B2, ATP2C1, BCL11B, BCL7A, BCL7B, BDH2, BICD1,
BTN3A1, BUB1B-PAK6, C1GALT1C1, CABLES1, CACFD1, CACNG5, CAMK2B, CAPN12, CCKAR, CCSAP, CD84, CD99L2, CDK16, CENPM, CES4A, CFH, CGREF1, CHMP2B, CHORDC1, CHRNA2, CLDN2, CLPTM1, CORO1B, CPOX, CREB3L3,
CRYZ, CSDE1, CSGALNACT1, CSRP1, CUX1, CX3CR1, DAZAP2, DDTL, DDX3Y, DEF8, DEPP1, DGKG, DLGAP1, DMTF1, DNAJC19, DNAJC6, DOCK7, DPCD, DPH6, DUSP22, DYNC1I2, EEF1AKMT4-ECE2, EFTUD2, EIF3M, ELAC2,
ELAPOR2, ELOVL4, EMC4, EML2, EPS15L1, ERI2, ERICH3, ERMN, ESM1, ETF1, EXOC5, FAM161A, FAM217B, FEM1B, FGF12, FMO1, FUCA2, FYTTD1, GAB3, GABRR1, GALC, GARNL3, GAS7, GEMIN8, GFAP,
GIMAP1, GLMP, GNAZ, GNPDA1, GPC6, GRAMD1B, GRAMD2B, GRB7, GSTO2, H2BC9, HACE1, HAGH, HCN4, HEXA, HLCS, HMGCR, HRH3, HSPB8, HTR2A, HYLS1, IFI16, IGFBP7, IL1RAPL2, IL20RB, IL32,
INSYN2A, IRAG1, IRX6, ISCA1, ITGA6, JAM3, KCNC2, KCNQ3, KCP, KIAA0319, KIZ, KLF8, KLHL13, LACTB2, LAMP5, LAYN, LDLR, LGALS1, LGALS3, LMBR1, LMTK1, LPAR1, LPAR4, LPIN1, LRP3,
LRRN4, LRRTM3, MAP10, MAP2K4, MAP3K14, MAP7, MAP7D2, MARCHF3, MAX, MCF2, MCL1, MDGA2, MIA3, MICAL1, MICU1, MINPP1, MITF, MOBP, MPC2, MRPL36, MTMR11, MYCBP2, MYCL, MYNN, NADK,
NAPB, NCBP3, NDRG4, NDUFA8, NEUROD4, NKD1, NOL4, NPIPB5, NSF, NT5C3A, OGDHL, OPALIN, OSBP2, OTOF, PARK7, PCDHB6, PCYT1B, PDE4B, PDE5A, PDHA1, PDIA6, PGAP1, PHLDA3, PIGG, PIGT,
PLEKHA7, PLSCR3, PLSCR4, PNCK, PNPLA7, POC5, PPARD, PPFIA2, PPP2R1B, PPP2R2C, PRICKLE1, PRKACB, PRKCA, PRKCH, PSMD6, PTP4A1, PTPRA, PTPRN, RAB37, RAB5B, RAB6A, RAD51D, RAPGEF3, RAPGEF4, RASL12,
RBBP5, RFX8, RFXAP, RGN, RGS4, RGS7BP, RGS8, RIMS1, RIPK3, RNASEH2A, RND2, RO60, RRP12, RSU1, RTCB, RTN4IP1, SAA2, SAFB2, SART3, SCAMP5, SCARB2, SCG3, SDC4, SDR39U1, SECISBP2,
SERPINE2, SGPP1, SGPP2, SH2D5, SHANK1, SIRAL2, SIRPA, SLC11A2, SLC17A6, SLC18A3, SLC23A1, SLC25A46, SLC27A4, SLC35D1, SLC38A1, SLC45A3, SLC4A11, SLC6A13, SLCO1C1, SLCO2B1, SMAP2, SMIM29, SNCA, SND1, SNRNP35,
SNRPD3, SNX10, SOCS5, SORBS2, SOS1, SPIRE1, SPOCK3, SRARP, SRRT, SRSF10, SRSF8, STAP1, STKLD1, STRIP1, STXBP3, SYNPO, SYT15, TBCE, TBXAS1, TCAF2, TGFA, TGFB2, TIMM17B, TLE4, TMED4,
TMEM11, TMEM232, TMEM233, TMEM53, TMPRSS9, TMT1B, TNFSF10, TOP3A, TPST1, TRIM36, TRIM6-TRIM34, TUBGCP3, TXNRD1, UBE2L3, UBE2Q2, UQCR11, USP46, USP8, UXT, VARS2, WAC, WWC1, YAF2, YAP1, ZEB1,
ZFC3H1, ZFP1, ZFYVE27, ZNF10, ZNF189, ZNF286A, ZNF493, ZNF691, ZNF75D, ZSCAN20, ZZEF1
